DAB2 (Homo sapiens): relations recorded in MSigDB transcription factor motif sets

DAB2 has its expression controlled by AR; ESR1; HNF1A; LMO2; ONECUT1; RORA; RUNX1; RUNX2; RXRA.